Organism: Arabidopsis thaliana
Source: Gene Ontology annotations
Aspect: molecular function
Further genes annotated only to more specific terms: 356
Evidence codes: TAS traceable author statement

Genes annotated directly (1):
- ARG1 (Chaperone DnaJ-domain superfamily protein): enables, TAS PMID:9927707

GO term: cytoskeletal protein binding
Binding to a protein component of a cytoskeleton (actin, microtubule, or intermediate filament cytoskeleton).
Identifier: GO:0008092
Parent terms: is a protein binding
Child terms with annotated genes: actin binding (109); tubulin binding (226); myosin binding (26); kinesin binding (1)
